DAP
Homo sapiens, miEAA, miRTarBase mature

microRNAs (2):
- hsa-miR-183-5p
- hsa-miR-335-5p
